Set: H3K4me1_Brain Substantia Nigra
Species: Homo sapiens
Database: Harmonizome dataset Roadmap Epigenomics Histone Modification Site Profiles
Set type: histone modification site profile
Association: gene-histone modification site profile associations by modification of histone near gene in cell or tissue
Measurement: histone DNA-binding by ChIP-seq

Genes (2972):
AADACL3, AAR2, AARSD1, AASS, ABCA15P, ABCA7, ABCC1, ABCC13, ABCD2, ABHD1, ABRAXAS1, ABRAXAS2, ABT1, ABTB1, ACAA1, ACACA, ACAD8, ACAD9, ACAP2, ACCS, ACIN1, ACO2, ACOT11, ACOT7, ACOT8,
ACOX1, ACP1, ACSF2, ACTR10, ACTR3B, ACTR5, ACTR6, ACYP2, ADAM12, ADAM23, ADAMTS14, ADAMTS15, ADAMTS16, ADAMTS20, ADAMTS6, ADAMTS7, ADAP2, ADCK5, ADCY6, ADGRA3, ADGRF3, ADH5, ADORA2B, ADORA3, ADPRM,
ADRA1B, ADRA2A, AFG1L, AFG2A, AFG3L1P, AGBL4, AGBL5, AGGF1, AGL, AGPAT5, AGTRAP, AHCY, AHNAK, AHSA1, AIRIM, AK3, AK7, AK8, AK9, AKAIN1, AKAP10, AKT1S1, ALDH1A1, ALDH3A2, ALDH5A1,
ALG1, ALG11, ALG12, ALG6, ALKAL2, ALKBH1, ALKBH3, ALKBH4, ALKBH6, ALLC, ALS2CL, ALX1, AMIGO1, AMT, ANAPC15, ANAPC4, ANG, ANGPT2, ANKDD1A, ANKRA2, ANKRD18B, ANKRD2, ANKRD24, ANKRD26, ANKRD29,
ANKRD31, ANKRD33B, ANKRD36BP1, ANKRD42, ANKRD49, ANKUB1, ANLN, ANO10, ANXA7, AP1G2, AP1S1, AP3B2, AP4B1, AP4E1, AP5S1, AP5Z1, APBA3, APEH, APLF, APOBEC3B, APOE, APOM, APOO, APRT, AQP3,
AQP5, ARHGAP12, ARHGAP19, ARHGAP19-SLIT1, ARHGAP29, ARHGAP32, ARHGEF28, ARID3B, ARIH2OS, ARL1, ARL16, ARL2BP, ARL3, ARL6, ARL6IP4, ARMC12, ARMC6, ARMC9, ARMH1, ARMH4, ARRDC1, ARSA, ARSJ, ART5, ASB3,
ASCC2, ASH2L, ASPHD1, ASPHD2, ASPRV1, ATAD3A, ATAD5, ATF2, ATG2A, ATG2B, ATG4D, ATOH7, ATP23, ATP5MC1, ATP5ME, ATP5MK, ATP5PD, ATP6AP1, ATP6V0B, ATP6V0E2, ATP6V1C2, ATP6V1D, ATP6V1E2, ATP7B, ATP8B2,
ATP8B3, ATP9B, ATPAF2, ATPSCKMT, ATRAID, ATRIP, ATRNL1, ATRX, AUNIP, AUP1, AURKB, AVIL, AVPI1, AZGP1, B3GALNT1, B3GALT6, B3GNT9, B4GALNT3, B9D1, B9D2, BACE1, BAHD1, BANF1, BARHL1, BASP1,
BASP1-AS1, BATF2, BATF3, BAX, BBOF1, BBS1, BBS12, BBS4, BBS5, BCAM, BCAS2, BCAS3, BCAT2, BCCIP, BCDIN3D, BCL2L12, BCL7B, BCL7C, BCO1, BCS1L, BDKRB2, BET1L, BICC1, BICDL1, BICRAL,
BIN3, BLM, BLMH, BLOC1S1, BLOC1S1-RDH5, BLOC1S5, BLOC1S5-TXNDC5, BLTP1, BLTP2, BLTP3A, BLVRB, BMAL2, BMI1, BMP3, BMPER, BMS1, BMS1P4, BNC2, BOLA1, BOLA3, BOLA3-DT, BOP1, BPHL, BPI, BRCA1,
BRCA2, BRD7P3, BRD8, BRF2, BRINP3, BRIX1, BRMS1, BRWD1-AS1, BTBD17, BTBD6, BTF3, BTN2A2, BTN3A2, BTN3A3, BUB1, BUB1B, C10orf105, C11ORF48, C11orf71, C14orf119, C16orf46, C16orf95, C17orf100, C17orf75, C18orf54,
C19orf48P, C1orf115, C1orf220, C1orf50, C1orf53, C1QL1, C1QTNF2, C1RL, C20orf96, C2CD3, C2CD4D, C2orf15, C2orf42, C3orf62, C3orf80, C4orf33, C5orf22, C5orf34, C5orf52, C6orf120, C7orf25, C8G, C8orf33, C8orf48, C9orf43,
CA11, CABCOCO1, CACFD1, CACNA1E, CACNA2D3, CACNB1, CACNB4, CALB1, CALCB, CALD1, CALU, CAMK2B, CAMK2N2, CAMK4, CAMKK1, CAPN15, CARD19, CARD9, CARS1, CASC15, CASC3, CASP6, CASTOR1, CAVIN3, CAVIN4,
CBY1, CCBE1, CCDC102B, CCDC121, CCDC124, CCDC134, CCDC137, CCDC138, CCDC140, CCDC142, CCDC15, CCDC167, CCDC169, CCDC169-SOHLH2, CCDC170, CCDC175, CCDC180, CCDC184, CCDC191, CCDC25, CCDC28B, CCDC34, CCDC39, CCDC43, CCDC51,
CCDC7, CCDC80, CCDC83, CCDC97, CCKBR, CCNA1, CCNA2, CCNB1, CCNF, CCNG2, CCNP, CCT5, CCT6A2P, CD109, CD1D, CD2AP, CD2BP2, CD300A, CD34, CDADC1, CDC26, CDCA4, CDCA7, CDH3, CDHR1,
CDK10, CDK2, CDK7, CDKL2, CDKL4, CDNF, CDO1, CDPF1, CDR2, CDR2L, CDT1, CDV3, CEACAM1, CELF2, CEMIP, CENATAC, CENPA, CENPBD1P, CENPH, CENPM, CENPO, CENPP, CENPQ, CENPS, CENPS-CORT,
CENPU, CENPW, CEP126, CEP131, CEP135, CEP15, CEP152, CEP162, CEP170B, CEP19, CEP250, CEP295, CEP41, CEP44, CEP63, CEP72, CEP76, CEP83, CES5A, CETN4P, CFAP119, CFAP126, CFAP144, CFAP210, CFAP263,
CFAP299, CFAP36, CFAP418, CFAP44, CFAP53, CFAP61, CFAP69, CFAP90, CFAP92, CFL1, CHAC2, CHCHD4, CHCHD6, CHCHD7, CHD1, CHD5, CHFR, CHGB, CHKB, CHKB-CPT1B, CHMP1A, CHMP4A, CHMP4C, CHMP5, CHPF,
CHPT1, CHRDL2, CHRNA1, CHRNA5, CHST14, CHST6, CHTF18, CHTF8, CIAPIN1, CIART, CIBAR1-DT, CIDEA, CIDEB, CIDECP1, CIMAP1C, CIMIP2C, CIMIP5, CIMIP6, CIRBP, CIT, CITED1, CIZ1, CKAP4, CKB, CKMT2,
CKS2, CLDN1, CLDN14, CLDN22, CLEC11A, CLIP1, CLMP, CLN6, CLPTM1, CLSTN2, CLSTN3, CLYBL, CMC4, CMPK1, CMPK2, CNIH3, CNNM3, CNOT10, CNOT9, CNPY1, CNPY2, CNR1, CNTF, CNTLN, CNTN1,
CNTN6, CNTNAP2, COA6, COA7, COCH, COG1, COG8, COL11A1, COL13A1, COL14A1, COL24A1, COL25A1, COL5A2, COL6A1, COL7A1, COLCA1, COLGALT1, COMMD4, COMT, COPA, COPB1, COPG2, COQ6, COQ9, COX15,
COX17, COX19, COX5B, COXFA4L2, CPED1, CPNE8, CPS1-IT1, CPXM1, CRABP2, CRACDL, CREBL2, CREG2, CRELD2, CRIP2, CROT, CRYBG1, CSDC2, CSGALNACT1, CSK, CSMD1, CSMD2, CSNK1D, CSNK2A2, CSPP1, CSRP2,
CSTB, CTC1, CTDNEP1, CTHRC1, CTNNA3, CTNNAL1, CTNND2, CTR9, CTRB1, CTSA, CTSF, CTSK, CTU1, CTXN2, CUEDC2, CUTC, CWC27, CWF19L2, CXCL1, CXCL16, CXCL3, CXCL5, CXorf58, CYB5B, CYB5D1,
CYB5R1, CYC1, CYCS, CYP1A1, CYP24A1, CYP39A1, CYP46A1, CYP4F11, DAND5, DAPL1, DARS1, DBF4, DBF4B, DBNDD1, DBX1, DCAF1, DCAF10, DCAF15, DCBLD2, DCHS2, DCLRE1B, DCPS, DCT, DCTN5, DCTPP1,
DCXR, DDHD2, DDIT3, DDIT4L, DDX11, DDX23, DDX47, DDX51, DDX54, DDX55, DDX60, DDX60L, DEDD2, DELEC1, DENND2C, DENND6B, DENR, DEPDC1, DEPDC1B, DERL2, DESI1, DEXI, DGAT1, DGAT2, DGKH,
DGKI, DGLUCY, DHCR7, DHDDS, DHDH, DHFR, DHRS7B, DHX30, DHX32, DHX35, DHX38, DHX57, DIAPH1, DIDO1, DIRAS1, DIS3, DIS3L, DKK1, DLC1, DLG2, DLGAP1, DLL3, DLX5, DMAC1, DMAC2L,
DMRT2, DMRTA2, DMWD, DNA2, DNAAF10, DNAAF11, DNAAF19, DNAAF3, DNAAF5, DNAH5, DNAI2, DNAI7, DNAJB11, DNAJC16, DNAJC17, DNAJC19, DNAJC27, DNAJC27-AS1, DNAJC28, DNAL1, DNAL4, DNPEP, DOC2GP, DOCK7, DOCK9,
DOK1, DOK4, DPCD, DPH5, DPP3, DPP7, DPY19L3, DPY19L4, DPY30, DPYSL2, DRAXIN, DRC5, DRG1, DRG2, DROSHA, DSCC1, DSP, DTL, DTNBP1, DTWD1, DTWD2, DTX3, DUOX1, DUOXA1, DUS1L,
DUS2, DUSP1, DUSP12, DUSP18, DUSP19, DUSP4, DUSP9, DUT, DVL2, DXO, DYNC2LI1, DYNLRB2, DYNLT2, DYNLT4, DYRK3, DZANK1, E2F2, E2F5, E2F7, EBF2, ECD, ECH1, ECI1, ECI2, ECM1,
ECSIT, EDA, EDC4, EDEM2, EDEM3, EDF1, EEF1AKMT2, EEF1AKMT3, EEF1D, EEF2, EEIG2, EFCAB12, EFCAB6, EFCAB7, EFNA4, EFNB3, EFTUD2, EGFEM1P, EGFLAM, EGR3, EID1, EID2, EIF1AD, EIF2AK2, EIF2B1,
EIF2B4, EIF2D, EIF2S1, EIF2S3, EIF3D, EIF3I, EIF3J, EIF3K, EIF4A3, EIF4E2, EIF6, ELMO3, ELOVL3, ELP5, EMC7, EMID1, EML1, EMX1, EN2, ENGASE, ENO4, ENPP1, ENPP6, ENSA, ENTPD5,
ENTPD7, ENTREP2, EPAS1, EPHA1, EPHA10, EPHA3, EPHA4, EPHX2, EPM2A, EPOP, ERAL1, ERAP2, ERBB2, ERC1, ERC2, ERCC4, ERCC8, EREG, ERGIC3, ERI1, ERICH3, ERLEC1, ERLIN1, ERLIN2, ERMARD,
ERN1, ERO1B, ESPL1, ESRP1, ESRRG, ESYT3, ETFRF1, ETV4, ETV7, EVA1C, EXD2, EXD3, EXO1, EXO5, EXOC7, EXOSC1, EXOSC2, EXOSC9, EXT2, F2R, F5, FAAP100, FABP7, FAF1, FAHD2A,
FAHD2B, FAM111B, FAM117B, FAM120A2P, FAM135B, FAM149B1, FAM151B, FAM161B, FAM162A, FAM168B, FAM181A-AS1, FAM184B, FAM227B, FAM229B, FAM24B, FAM24B-CUZD1, FAM3A, FAM3C, FAM47E-STBD1, FAM50B, FAM81A, FAM89B, FANCD2, FANCE, FANCI,
FARS2, FAS, FBH1, FBLIM1, FBLL1, FBXL18, FBXL20, FBXL6, FBXL9P, FBXO4, FBXO48, FBXO8, FBXW7, FBXW9, FCGRT, FCHO2, FCHSD1, FCHSD2, FCRLA, FDXACB1, FDXR, FERD3L, FERMT3, FERRY3, FETUB,
FGF10, FGF12, FGF14, FGF18, FGF20, FGF5, FGF7, FGF8, FGFR1OP2, FHIP1A, FIG4, FIGLA, FIGNL1, FIZ1, FKBP15, FKBP3, FLII, FLJ30679, FLJ33534, FLOT2, FLT1, FMC1, FMN1, FMN2, FMO4,
FN1, FN3KRP, FNBP1L, FNDC1, FOXD2, FOXG1, FOXI2, FOXJ1, FOXL2, FOXL2NB, FOXP2, FOXQ1, FOXRED1, FRAS1, FREM3, FRMD3, FRMPD1, FRS3, FRZB, FSAF1, FSBP, FST, FSTL3, FTO, FUZ,
FZD2, G0S2, GABPB2, GABRG2, GAL3ST4, GALM, GALNS, GALNT12, GALNT5, GALNTL6, GALR1, GAPVD1, GARS1, GAS2, GAS5, GBA1LP, GBF1, GBP2, GCC2, GCN1, GCSH, GDPD5, GEMIN6, GEN1, GFAP,
GFOD3P, GFPT1, GFRA1, GFUS, GGACT, GGCT, GGCX, GGN, GGT1, GHR, GID4, GINS2, GINS4, GIPC1, GIT2, GJB2, GJC3, GLB1L2, GLB1L3, GLIPR1L1, GLMN, GLOD4, GLRA4, GLRX, GLS2,
GLT8D2, GLYATL2, GMEB2, GNA14, GNE, GNG12, GNG3, GNMT, GNPAT, GNPDA1, GNRHR2, GOLGA1, GOLGA2, GOLGB1, GOLPH3L, GOLT1A, GON7, GPAT3, GPATCH3, GPATCH4, GPC2, GPN1, GPR135, GPR161, GPR176,
GPR52, GPRC5A, GPRC5C, GPRIN2, GRAMD1A, GREB1, GREB1L, GRHL2, GRHL3, GRIN3A, GRK4, GRPEL1, GSTM4, GSTP1, GSX1, GTF2H3, GTPBP1, GTPBP4, GUCY1A1, GUCY2EP, GUF1, GXYLT1, GYS1, H1-10, H1-10-AS1,
H2AC15, H2AC16, H2AC17, H2AC7, H2AC8, H2BC10, H2BC11, H2BC26, H2BC5, H2BC7, H2BC8, H3C11, H3C4, HACD2, HAP1, HARS1, HARS2, HAT1, HAUS3, HAUS5, HAX1, HBM, HBQ1, HCFC1R1, HCG11,
HCG25, HDAC10, HDAC9, HEATR6, HEBP2, HECA, HECTD1, HECTD4, HELLS, HELQ, HELT, HES1, HES6, HEXIM1, HGS, HGSNAT, HIBADH, HIGD2B, HILPDA, HINT2, HLA-L, HLX, HMCES, HMG20B, HMGA2,
HMGN2, HMOX1, HOMER3, HOXA11, HOXA11-AS, HOXB13, HOXB9, HOXC10, HPCA, HPCAL4, HPDL, HPGD, HPS5, HPSE2, HRAS, HRCT1, HS3ST2, HS3ST5, HS6ST3, HSBP1, HSD17B14, HSPA14, HSPB6, HTR1A, HTR1E,
HTRA2, HTT, HYAL2, HYCC2, HYI, HYPK, IARS1, IARS2, ICMT, ID2, ID4, IDH3A, IDH3B, IDI1, IDNK, IDS, IDUA, IFI27L2, IFI30, IFI44L, IFIH1, IFIT1, IFRD1, IFT20, IFT22,
IFT57, IFT70A, IFT88, IFTAP, IGFBP3, IGHMBP2, IK, IKBKB, IKZF4, IL12A, IL13, IL13RA1, IL18BP, IL36R, IL7, ILK, IMP4, IMPDH2, INAFM1, INAVA, ING4, ING5, INHBB, INIP, INMT,
INMT-MINDY4, INO80, INPP4B, INPP5B, INPP5F, INPP5J, INSM2, INTS1, INTS13, INTS14, INTS15, INTS7, INTU, IPO9, IQGAP2, IQGAP3, IRAK4, ISG20L2, ISY1, ISY1-RAB43, ITGA1, ITGB1BP1, ITGB3BP, ITIH5, ITPA,
ITPKA, IWS1, JMJD8, JOSD2, JPH1, KANK1, KATNB1, KCNA1, KCNA4, KCNAB2, KCNC3, KCND2, KCNE3, KCNJ13, KCNJ3, KCNJ8, KCNK13, KCNQ3, KCNQ5, KCNT2, KCNV1, KCTD15, KCTD17, KCTD18, KCTD5,
KDM1A, KDM3B, KDM5B, KDM6B, KDSR, KHDRBS2, KHK, KIAA0408, KIAA0513, KIAA0586, KIAA1143, KIAA1217, KIAA1328, KIAA1549, KIF15, KIF16B, KIF18B, KIF20A, KIF26B, KIF27, KIF2C, KIF3B, KIF4A, KIRREL2, KLF5,
KLHDC3, KLHDC9, KLHL22, KLHL26, KLHL27, KLHL35, KLHL40, KMT5C, KPNA2, KPTN, KRAS, KREMEN1, KREMEN2, KRT83, KY, L2HGDH, L3MBTL2, LACTB, LAMA4, LAMB2, LAMC1, LAMP1, LAMTOR5, LARS1, LARS2,
LCK, LCLAT1, LDAF1, LENG1, LEO1, LEPROTL1, LETMD1, LGALS8-AS1, LGI1, LGI2, LGMN, LHFPL3, LIG1, LIMA1, LIMK1, LIMS2, LINC00111, LINC00235, LINC00310, LINC00324, LINC00339, LINC00467, LINC00469, LINC00486, LINC00488,
LINC00526, LINC00612, LINC00652, LINC01465, LINC01549, LINC01550, LINC02393, LINC02817, LIPT1, LIPT2, LLPH, LMBR1, LMF2, LMO3, LMOD1, LMX1B, LOC100128288, LOC100128531, LOC100129518, LOC100130705, LOC100130950, LOC100132146, LOC100132891, LOC100268168, LOC100270746,
LOC100271832, LOC100287015, LOC100288181, LOC100379224, LOC100499484, LOC100499489, LOC100505715, LOC100506474, LOC100506844, LOC100507053, LOC100507250, LOC100507564, LOC100652768, LOC148709, LOC150776, LOC151484, LOC155060, LOC200726, LOC283335, LOC284648, LOC284837, LOC285000, LOC285847, LOC286189, LOC339529,
LOC389705, LOC399815, LOC440028, LOC440461, LOC554206, LOC642852, LOC643923, LOC644554, LOC645434, LOC647323, LOC728392, LOC729506, LOC730101, LOC730102, LOC93432, LOXL4, LPAR3, LPCAT1, LPCAT4, LPIN3, LPL, LRFN2, LRFN3, LRFN5, LRIF1,
LRP10, LRP11, LRRC23, LRRC34, LRRC42, LRRC49, LRRC52, LRRC59, LRRC71, LRRCC1, LRRFIP1, LRRTM1, LRRTM2, LRWD1, LSM5, LSR, LUZP2, LVRN, LYAR, LYPD3, LYPLA2, LYRM4, LYRM7, LYRM9, LYSET,
LYSMD3, LZIC, LZTFL1, M6PR, MACROD1, MACROH2A2, MAGOH, MAGOHB, MAK, MAK16, MAL2, MALT1, MAN2B2, MAN2C1, MANBAL, MAP1LC3B2, MAP1S, MAP2K7, MAP3K13, MAP3K21, MAP3K6, MAP4K2, MAPK13, MAPK3, MAPK9,
MAPKAPK5-AS1, MARCHF4, MARVELD1, MAST2, MATCAP2, MAU2, MBD3, MBD4, MBLAC2, MBTPS1, MCC, MCF2L-AS1, MCM10, MCM4, MCMDC2, MCOLN1, MCPH1, MCRIP1, MDH2, ME1, MEAF6, MED12, MED18, MED19, MED20,
MED23, MED29, MED31, MED6, MED7, MEF2B, MEG3, MEGF11, MELTF, MEOX2, METAP1, METAP1D, METTL1, METTL14, METTL17, METTL18, METTL26, MFAP1, MFAP4, MFAP5, MFF, MFSD2B, MGA, MGAT2, MGC15885,
MGMT, MIA3, MIB2, MICU3, MID1IP1, MIEN1, MIMS1, MINAR1, MIR1-2, MIR103B2, MIR1248, MIR1258, MIR1282, MIR1284, MIR1292, MIR1470, MIR199B, MIR30A, MIR3131, MIR3136, MIR3154, MIR3155A, MIR3160-1, MIR3160-2, MIR3193,
MIR31HG, MIR34C, MIR3655, MIR425, MIR4251, MIR4256, MIR4257, MIR4289, MIR4323, MIR4441, MIR4479, MIR4651, MIR4657, MIR4677, MIR4691, MIR4696, MIR4715, MIR4720, MIR4736, MIR4741, MIR4744, MIR4762, MIR4792, MIR486-1, MIR575,
MIR578, MIR601, MIR618, MIR9-2, MIR9-2HG, MIR92A1, MIR936, MIRLET7I, MIS12, MIS18A, MIS18BP1, MKI67, MKS1, MLF1, MLKL, MLLT6, MMAA, MME, MMGT1, MMP16, MMP2, MMP24, MMUT, MOAP1, MOCOS,
MORC2, MORN2, MOS, MPI, MPND, MPP4, MPPE1, MPV17, MPV17L2, MRI1, MRNIP, MRPL1, MRPL11, MRPL12, MRPL16, MRPL2, MRPL21, MRPL3, MRPL38, MRPL48, MRPL50, MRPL55, MRPL58, MRPL9, MRPS12,
MRPS18C, MRPS30, MRPS31, MRPS7, MRS2, MSRB3, MT1DP, MT1F, MT1G, MT1L, MT1X, MT3, MTA3, MTCP1, MTERF2, MTERF3, MTF2, MTFR2, MTHFD1, MTHFR, MTHFS, MTHFSD, MTIF2, MTO1, MTRF1,
MTRFR, MTUS1, MTX1, MTX3, MUTYH, MVB12A, MVD, MX2, MYADM, MYBL1, MYCNOS, MYDGF, MYH11, MYL6B, MYLK-AS1, MYO15B, MYOM1, MYOM3, MYRIP, MZF1, MZT2A, NAA38, NAA60, NABP1, NAIF1,
NALF1, NANOS1, NANP, NAPRT, NARF, NARS2, NAT10, NAT16, NAT8B, NBPF1, NBR2, NCAPG2, NCAPH, NCAPH2, NCKAP5, NCOR1, NCSTN, NDUFA12, NDUFA2, NDUFA3, NDUFAF1, NDUFAF2, NDUFAF3, NDUFAF6, NDUFAF8,
NDUFB3, NDUFB7, NDUFS5, NDUFS6, NDUFV1, NECAB1, NECAP1, NECTIN3-AS1, NEDD1, NEFH, NEFL, NEIL3, NEK10, NEK4, NELFB, NEMP1, NEU1, NEURL1, NEURL2, NEURL3, NEURL4, NEUROG3, NFATC2IP, NFATC4, NFIB,
NFKBID, NGDN, NHLRC2, NHSL1-AS1, NIP7, NIPAL1, NISCH, NKAPD1, NKIRAS1, NKX2-3, NKX2-6, NKX3-1, NKX6-1, NLE1, NLRP1, NLRP14, NME9, NMI, NMNAT1, NMRAL1, NMT2, NMU, NNAT, NOC2L, NOC4L,
NOL11, NOL6, NOL8, NOL9, NOM1, NOP14, NOP2, NOP56, NOVA2, NOXA1, NPAT, NPBWR1, NPC2, NPFFR1, NPHP1, NPHP3-AS1, NPHP4, NPM2, NPM3, NPPC, NPTX1, NPY5R, NQO1, NR2F6, NR4A3,
NRARP, NRF1, NRGN, NSFL1C, NSUN2, NSUN4, NSUN5, NT5M, NTN4, NUDT15, NUDT16L1, NUDT16L2P, NUDT17, NUDT6, NUDT8, NUF2, NUP107, NUP50, NUP85, NUPR1, NUSAP1, NXPH1, NXPH2, NXPH3, NXT1,
OAZ3, OCIAD2, ODAD4, ODR4, OFD1, OGFOD3, OGFRL1, OGG1, OGN, OIP5, OLFML3, OPA3, OPCML, OR1N2, ORC1, ORC2, OSBPL2, OSBPL3, OSGEPL1, OSGIN1, OSMR, OSR2, OTULINL, OTX1, OXLD1,
OXNAD1, OXSR1, P2RY12, P3H1, P3H4, P4HB, P4HTM, PACS1, PAF1, PAFAH1B3, PAK5, PALB2, PALM2AKAP2, PALMD, PAM, PAN2, PARD6B, PARD6G, PARM1, PARP14, PARP2, PARP4, PARP6, PARPBP, PASK,
PATJ, PAWR, PAX1, PBX4, PCARE, PCCB, PCDH18, PCDH8, PCDHGC4, PCED1A, PCLO, PCNT, PCSK1, PCSK4, PCSK7, PCYT1B, PDCD11, PDCD2, PDE1B, PDE1C, PDE3A, PDGFRL, PDHA1, PDIA5, PDLIM7,
PDP1, PDSS1, PDSS2, PDX1, PDZD11, PDZD7, PDZRN4, PEBP4, PECAM1, PEF1, PELO, PEMT, PENK, PEPD, PER3, PERP, PET100, PEX1, PEX13, PEX26, PEX7, PFKM, PGAM5, PGAP3, PGBD1,
PHACTR3, PHB2, PHC1, PHETA1, PHF10, PHF19, PHF5A, PHF7, PHLDA2, PHOSPHO2, PHOSPHO2-KLHL23, PHOX2B, PHTF2, PIAS3, PIBF1, PICK1, PIGC, PIGK, PIGP, PIGW, PIGX, PIGY, PIGZ, PIH1D1, PIH1D2,
PIK3AP1, PIM2, PIMREG, PIP5K1B, PIP5KL1, PIR-FIGF, PITPNM3, PKD1L1, PKIA, PKN1, PKN2, PLA2R1, PLAAT2, PLAAT4, PLAC4, PLAT, PLEKHG5, PLGRKT, PLIN1, PLIN2, PLIN5, PLK1, PLOD3, PLPP2, PLSCR3,
PLXDC1, PLXNC1, PMAIP1, PMEL, PMM2, PNKP, PNMA1, PNMA2, PNMA8A, PNO1, PNP, PNPLA3, PNRC2, POC1A, PODNL1, PODXL, POFUT4, POLA2, POLD3, POLDIP2, POLE3, POLH, POLI, POLL, POLQ,
POLR1A, POLR1C, POLR1G, POLR1H, POLR2I, POLR2K, POLR3D, POLR3F, POLR3G, POMP, POP1, POP4, POP7, POR, PORCN, POU4F2, POU6F1, PPAN, PPAN-P2RY11, PPCS, PPFIA2, PPIC, PPIEL, PPIH, PPIL1,
PPL, PPM1E, PPM1J, PPME1, PPP1R13L, PPP1R1A, PPP1R1C, PPP1R26, PPP1R3C, PPP1R42, PPP1R7, PPP2R3C, PPP2R5E, PPP4R1, PPWD1, PRAF2, PRDM14, PRDM6, PRDX6, PRELID2, PRIM2, PRKAA1, PRKAB2, PRKAG1, PRKAR1B,
PRKAR2B, PRKCQ, PRKCSH, PRKDC, PRMT3, PRMT5, PROK2, PRORP, PROS1, PRPF38A, PRPF4, PRPF40B, PRPF6, PRPH, PRR4, PRRT4, PRSS12, PRSS54, PRTFDC1, PRXL2A, PSMB5, PSMB8, PSMC3IP, PSMC4, PSMC5,
PSMD13, PSMD4, PSMD5, PSME3, PSME3IP1, PSMG1, PSTK, PTCD3, PTDSS1, PTGDR, PTGER1, PTGER2, PTGER4, PTGFR, PTMS, PTPDC1, PTPRZ1, PTRH1, PTRHD1, PURA, PURG, PUS10, PUS3, PUS7L, PWP1,
PWWP2B, PXMP4, PXYLP1, PYGM, QARS, QPCTL, QRFP, QRSL1, QTGAL, QTRT2, R3HCC1, R3HDM1, R3HDM2, RAB1B, RAB20, RAB22A, RAB2B, RAB3A, RAB3C, RAB40C, RAB4B, RAB4B-EGLN2, RABEP2, RABGAP1L, RABGGTA,
RABIF, RACGAP1, RAD1, RAD17, RAD51, RAD51C, RAD54B, RAET1L, RAI14, RAMAC, RAMP3, RANBP9, RARRES1, RARS1, RASA1, RASGEF1C, RASGRF1, RASGRP1, RASL10B, RAVER1, RBBP8, RBFA, RBIS, RBL1, RBM19,
RBM20, RBM42, RBM48, RBM7, RBM8A, RBMS2, RBSN, RCE1, RCN1, REEP6, RERG, REX1BD, RFC5, RFESD, RFWD3, RFX6, RFXANK, RGL2, RGR, RGS10, RGS17, RGS2, RGS5, RGS7BP, RHBDD2,
RHBDF1, RHEBL1, RHOJ, RIBC2, RIC1, RIDA, RIMKLA, RIMS3, RIN1, RIOK2, RIT1, RITA1, RMP64, RNASE4, RNASEH1, RNF112, RNF123, RNF167, RNF207, RNF214, RNF25, RNF34, RNF40, RNF43, RNF44,
RNGTT, RNLS, RNMT, RNPS1, RNU6ATAC, ROBO2, ROCK2, ROM1, ROMO1, RPA1, RPAP2, RPF2, RPGRIP1L, RPIA, RPL10, RPL13, RPL18, RPL24, RPL26L1, RPL36, RPL36AL, RPL37, RPL37A, RPL6, RPP25L,
RPP40, RPPH1, RPS26, RPS27A, RPS6KA2, RPS6KB1, RPS6KL1, RPSA2, RPUSD1, RRAD, RRAGC, RRP8, RRP9, RSL1D1, RSPH1, RSPH3, RSPRY1, RTKN2, RTL9, RTN4IP1, RTP4, RUBCNL, RUNDC1, RUNDC3B, RWDD4,
RXFP1, RYR2, S100A1, S100A4, S1PR1, SAAL1, SAMD5, SANBR, SAP130, SAPCD2, SARM1, SARS2, SAYSD1, SBK1, SCAI, SCAMP3, SCAMP5, SCARNA16, SCARNA6, SCARNA7, SCG3, SCIN, SCLT1, SCLY, SCN3B,
SCN9A, SCNM1, SCNN1G, SCO1, SCP2, SCPEP1, SCRIB, SCRN2, SDCBP2, SDE2, SDF2L1, SDHAF4, SDK1, SEC11A, SEC14L1, SEC24C, SEC61B, SEH1L, SEL1L3, SELENOI, SELENOV, SELENOW, SEMA3A, SEMA4F, SEMA5B,
SENP1, SEPTIN7P2, SEPTIN9, SERBP1, SERF2, SERINC4, SERPINA5, SERPINB8, SERPING1, SETD6, SETDB1, SEZ6, SF3B2, SFI1, SFR1, SFRP1, SFTPC, SFXN2, SFXN3, SGMS2, SGO1, SGO2, SGSH, SH2B1, SH2D5,
SH3GL3, SH3PXD2A, SHARPIN, SHC3, SHC4, SHCBP1, SHD, SHQ1, SIX2, SIX6, SKA1, SLA, SLC10A6, SLC12A3, SLC16A10, SLC16A6, SLC16A8, SLC16A9, SLC17A5, SLC19A1, SLC1A1, SLC20A1, SLC22A11, SLC22A4, SLC24A3,
SLC25A11, SLC25A12, SLC25A23, SLC25A27, SLC25A29, SLC25A35, SLC25A39, SLC25A40, SLC25A43, SLC25A48, SLC25A6, SLC26A11, SLC26A2, SLC26A5, SLC26A6, SLC27A2, SLC27A4, SLC29A2, SLC2A4, SLC2A5, SLC2A6, SLC30A3, SLC30A6, SLC30A7, SLC31A1,
SLC33A2, SLC35A1, SLC35B2, SLC35D3, SLC35D4, SLC35F1, SLC35F2, SLC35G1, SLC35G2, SLC36A4, SLC37A2, SLC38A7, SLC38A9, SLC39A3, SLC39A8, SLC41A3, SLC4A11, SLC52A2, SLC5A6, SLC66A3, SLC67A2, SLC6A12, SLC7A2, SLC7A5, SLC7A6,
SLC9A2, SLC9A3-OT1, SLC9A7P1, SLC9B1, SLCO2A1, SLEAR, SLFN12, SLFN13, SLIRP, SLIT3, SLITRK6, SLU7, SMAD2, SMAGP, SMC1A, SMC1B, SMC5, SMC6, SMCHD1, SMIM13, SMIM15, SMIM20, SMIM26, SMIM29, SMIM7,
SMO, SMOC1, SMOC2, SMPD4, SMYD2, SMYD4, SMYD5, SNAI3, SNAPC2, SNCAIP, SNHG1, SNHG20, SNORA10, SNORA11B, SNORA16A, SNORA21, SNORA26, SNORA28, SNORA38, SNORA44, SNORA49, SNORA54, SNORA6, SNORA71D, SNORA81,
SNORA9, SNORD139, SNORD24, SNORD25, SNORD26, SNORD45A, SNORD46, SNORD48, SNORD56B, SNORD58C, SNORD59A, SNORD60, SNORD68, SNORD71, SNORD83A, SNRPC, SNRPD2, SNRPE, SNRPF, SNU13, SNUPN, SNX17, SNX32, SNX8, SORCS1,
SORCS3, SP5, SPA17, SPACA9, SPAG5, SPAG5-AS1, SPAG7, SPAST, SPATA32, SPATA33, SPC25, SPDL1, SPDYA, SPG11, SPHK1, SPHK2, SPIB, SPICE1, SPIDR, SPMIP8, SPOCK3, SPOUT1, SPSB3, SPSB4, SPTB,
SPTLC1, SPTSSB, SPTY2D1, SRBD1, SRCAP, SRD5A1, SREK1IP1, SRP9, SRPK3, SRPRA, SRRM1, SRRM4, SRSF12, SRXN1, SSH3, SSPOP, ST6GALNAC5, ST7-AS1, ST8SIA4, STAG3, STAR, STARD13, STARD5, STAT4, STAT6,
STC2, STH, STIL, STK11IP, STK32B, STK33, STK36, STOML2, STOX1, STRADA, STRIP1, STRIP2, STRN, STX11, STX1A, STX8, STYXL1, SUGP1, SUGP2, SUGT1P1, SULF1, SUMF1, SUSD4, SUSD5, SUV39H1,
SUV39H2, SV2C, SWI5, SYMPK, SYNC, SYNE3, SYNGR4, SYT12, SYT15, SYT7, SYVN1, TAAR6, TACO1, TACR3, TADA2A, TAF12, TAF1A, TAF5L, TAF6L, TAF7, TAF9, TAL1, TAMM41, TANGO6, TANK,
TAPBPL, TARBP2, TBC1D17, TBC1D32, TBC1D5, TBC1D7, TBCB, TBCC, TBCCD1, TBK1, TBL1X, TCAF1, TCAIM, TCEAL4, TCERG1L, TCF24, TCF7, TDRKH, TEAD3, TEC, TEDC2, TEKT2, TELO2, TEN1, TEN1-CDK3,
TENT5C, TEP1, TEPSIN, TESK1, TEX26, TFB1M, TFIP11, TFPI2, TFPT, TGFB1I1, TGIF2, TGIF2-RAB5IF, TGM3, TGS1, THADA, THAP10, THAP12, THAP7, THAP7-AS1, THBS3, THEM6, THOC1, THOC6, THRB, THRSP,
THSD7A, THUMPD2, THYN1, TICAM2, TIGD3, TIGD5, TIGD7, TIMM10, TIMM29, TIMM44, TIMM9, TIRAP, TJP2, TK2, TLCD3A, TLL1, TLL2, TLR2, TLR5, TM4SF1, TMBIM4, TMCO1, TMED1, TMED4, TMEM101,
TMEM106C, TMEM114, TMEM120B, TMEM138, TMEM139, TMEM140, TMEM143, TMEM158, TMEM161A, TMEM171, TMEM178A, TMEM18, TMEM183A, TMEM183BP, TMEM186, TMEM192, TMEM196, TMEM198, TMEM200B, TMEM209, TMEM214, TMEM219, TMEM220, TMEM229A, TMEM234,
TMEM235, TMEM237, TMEM255A, TMEM255B, TMEM256, TMEM256-PLSCR3, TMEM267, TMEM35B, TMEM37, TMEM38B, TMEM43, TMEM52, TMEM53, TMEM59L, TMEM60, TMEM67, TMEM68, TMEM9, TMEM97, TMIE, TMPO, TMT1B, TMUB2, TMX2, TMX2-CTNND1,
TMX3, TNFAIP1, TNFAIP6, TNFRSF11B, TNFRSF14, TNFRSF17, TNFSF10, TNFSF9, TNIP2, TOB1, TOMM40, TOMM40L, TOMM5, TONSL, TOP1MT, TOP2A, TOR2A, TOR3A, TOX4, TP53TG1, TP63, TPD52L2, TPH2, TPRKB, TPX2,
TRABD2A, TRAF2, TRAIP, TRAP1, TRAPPC1, TRAPPC11, TRAPPC13, TRAPPC2, TRAPPC2L, TRAPPC5, TREH, TRERF1, TRHDE, TRIM14, TRIM17, TRIM21, TRIM23, TRIM37, TRIM44, TRIM61, TRIM67, TRIM68, TRIM7, TRIP4, TRIR,
TRMT13, TRMT6, TRMT61A, TROAP, TRPM6, TSACC, TSC2, TSGA10, TSPAN8, TSR2, TSSK3, TTC14, TTC16, TTC22, TTC23L, TTC29, TTC3, TTC38, TTF2, TTI2, TTK, TTLL1, TTLL12, TTPAL, TUBA1B,
TUBA8, TUBB2A, TUBB6, TUBD1, TUBE1, TWIST1, TWIST2, TXN2, TXNDC17, TXNRD2, TYK2, TYMSOS, TYW5, UACA, UBALD1, UBAP2L, UBE2D4, UBE2L6, UBE2V2, UBFD1, UBL7, UBLCP1, UBR7, UBXN1, UBXN8,
UCP1, UFM1, ULBP1, ULK3, ULK4, UNQ6494, UPP1, UQCC1, UQCC3, UQCC5, UQCR10, UQCRB, UQCRC1, UQCRQ, URGCP, UROS, USE1, USF1, USH1G, USP3, USP37, USP40, USP42, USP43, USP51,
USPL1, UTP15, UTP18, UTP4, UTP6, UVRAG, VAMP4, VAMP7, VAX1, VCL, VEGFC, VGLL2, VIPAS39, VMA12, VMA22, VPS13B, VPS13C, VPS16, VPS18, VPS26A, VPS28, VPS33A, VPS37C, VPS45, VPS4A,
VPS53, VRK3, VSNL1, VTI1A, VWA3B, VWA5A, WBP2NL, WDR18, WDR19, WDR24, WDR27, WDR35, WDR4, WDR45B, WDR5B, WDR6, WDR74, WDR81, WDR86, WDR89, WFDC1, WFDC2, WFDC3, WHAMM, WNT10B,
WNT2, WNT3, WNT4, WNT5A, WNT6, WRAP73, XAB2, XPO5, XRCC1, XRCC2, XRCC6, XRN2, YAE1, YBX2, YIF1A, YIPF2, YIPF3, YJU2, YJU2B, YWHAZ, ZBBX, ZBTB37, ZBTB4, ZBTB49, ZBTB8B,
ZC2HC1C, ZC3H12C, ZC3H18, ZC3H3, ZC3HAV1L, ZCCHC17, ZCCHC9, ZDHHC16, ZDHHC6, ZFAND2A, ZFP28, ZFP3, ZFP30, ZFP41, ZFP64, ZFP69B, ZFP90, ZFTA, ZIK1, ZKSCAN2, ZMAT5, ZMPSTE24, ZMYM1, ZMYND12, ZMYND15,
ZMYND19, ZNF10, ZNF106, ZNF112, ZNF132, ZNF138, ZNF143, ZNF165, ZNF17, ZNF174, ZNF181, ZNF189, ZNF2, ZNF20, ZNF204P, ZNF214, ZNF215, ZNF219, ZNF222, ZNF225, ZNF229, ZNF230, ZNF234, ZNF235, ZNF236,
ZNF248, ZNF25, ZNF250, ZNF252P, ZNF252P-AS1, ZNF26, ZNF284, ZNF295-AS1, ZNF30, ZNF300, ZNF319, ZNF32, ZNF324, ZNF331, ZNF335, ZNF33A, ZNF343, ZNF354C, ZNF382, ZNF385D, ZNF391, ZNF397, ZNF420, ZNF426, ZNF432,
ZNF436, ZNF436-AS1, ZNF440, ZNF446, ZNF45, ZNF454, ZNF461, ZNF470, ZNF471, ZNF473, ZNF473CR, ZNF480, ZNF485, ZNF487, ZNF491, ZNF500, ZNF501, ZNF510, ZNF524, ZNF525, ZNF529, ZNF530, ZNF543, ZNF544, ZNF546,
ZNF559-ZNF177, ZNF561, ZNF563, ZNF568, ZNF569, ZNF571, ZNF573, ZNF574, ZNF577, ZNF579, ZNF580, ZNF582, ZNF584, ZNF593, ZNF594, ZNF611, ZNF613, ZNF614, ZNF615, ZNF620, ZNF623, ZNF624, ZNF626, ZNF628, ZNF629,
ZNF639, ZNF653, ZNF669, ZNF670, ZNF670-ZNF695, ZNF674, ZNF69, ZNF691, ZNF697, ZNF7, ZNF700, ZNF707, ZNF713, ZNF721, ZNF727, ZNF747, ZNF749, ZNF75A, ZNF763, ZNF765, ZNF780B, ZNF785, ZNF793, ZNF8, ZNF800,
ZNF804A, ZNF804B, ZNF808, ZNF815P, ZNF816, ZNF816-ZNF321P, ZNF829, ZNF836, ZNF846, ZNF853, ZNF878, ZNHIT1, ZP3, ZRANB2, ZSCAN2, ZSCAN23, ZSCAN25, ZSCAN26, ZSCAN31, ZSCAN32, ZSCAN9, ZSWIM3
